Relations of Homo sapiens GARIN6 in MSigDB transcription factor motif sets, through Pathway Commons

GARIN6 has its expression controlled by GATA1; MEF2A.